melanin biosynthetic process
Bos taurus, Gene Ontology annotations

The chemical reactions and pathways resulting in the formation of melanins, pigments largely of animal origin. High molecular weight polymers of indole quinone, they are irregular polymeric structures and are divided into three groups: allomelanins in the plant kingdom and eumelanins and phaeomelanins in the animal kingdom.

Identifier: GO:0042438
Synonyms: melanin anabolism; melanin biosynthesis; melanin formation; melanin synthesis
Parent terms: is a melanin metabolic process; is a secondary metabolite biosynthetic process; is a pigment biosynthetic process; is a phenol-containing compound biosynthetic process
Child terms with annotated genes: melanin biosynthetic process from tyrosine (1)
Aspect: biological process
Evidence codes: IBA biological aspect of ancestor; IEA electronic annotation; ISS sequence or structural similarity

Genes annotated directly (6):
- TYR (tyrosinase): involved in, IBA; IEA
- DCT (dopachrome tautomerase): involved in, IEA
- ASIP (agouti signaling protein): involved in, ISS
- TRPC1 (transient receptor potential cation channel subfamily C member 1): involved in, IEA
- MC1R (melanocortin 1 receptor): involved in, IBA
- TYRP1 (tyrosinase related protein 1): involved in, IEA
